# Atrial fibrillation

Organism: Homo sapiens
Source: miEAA, MNDR precursor

microRNAs (551):
hsa-mir-3163, hsa-mir-2110, hsa-mir-105-2, hsa-mir-520h, hsa-mir-551a, hsa-mir-758, hsa-mir-589, hsa-mir-24-2, hsa-mir-29b-1, hsa-mir-612, hsa-mir-302c, hsa-mir-31, hsa-mir-29c, hsa-mir-135b, hsa-mir-454, hsa-mir-136, hsa-mir-488, hsa-mir-28, hsa-mir-509-2, hsa-mir-944, hsa-mir-519d, hsa-mir-637, hsa-mir-500b, hsa-mir-638, hsa-mir-450a-2,
hsa-mir-598, hsa-mir-383, hsa-mir-302a, hsa-mir-331, hsa-mir-30b, hsa-mir-188, hsa-mir-550a-2, hsa-mir-520a, hsa-mir-107, hsa-mir-1915, hsa-mir-137, hsa-mir-185, hsa-mir-370, hsa-mir-34c, hsa-mir-544b, hsa-mir-449c, hsa-mir-182, hsa-mir-194-2, hsa-mir-942, hsa-mir-103b-1, hsa-mir-210, hsa-let-7a-2, hsa-mir-1236, hsa-mir-432, hsa-mir-324,
hsa-mir-574, hsa-mir-184, hsa-mir-148a, hsa-mir-1246, hsa-mir-377, hsa-mir-615, hsa-mir-150, hsa-let-7c, hsa-mir-134, hsa-mir-1271, hsa-mir-509-3, hsa-mir-450b, hsa-mir-505, hsa-mir-874, hsa-mir-548a-2, hsa-mir-518b, hsa-let-7d, hsa-mir-202, hsa-mir-93, hsa-mir-518c, hsa-mir-329-1, hsa-mir-128-1, hsa-mir-135a-2, hsa-mir-124-3, hsa-mir-485,
hsa-mir-526b, hsa-mir-34a, hsa-mir-1302-6, hsa-mir-153-1, hsa-mir-103b-2, hsa-mir-577, hsa-mir-369, hsa-mir-499b, hsa-mir-491, hsa-mir-1228, hsa-mir-941-4, hsa-mir-516b-1, hsa-mir-32, hsa-mir-411, hsa-mir-519e, hsa-mir-744, hsa-mir-320b-2, hsa-mir-125b-2, hsa-mir-1285-2, hsa-mir-30c-2, hsa-mir-375, hsa-mir-422a, hsa-mir-141, hsa-mir-519b, hsa-mir-191,
hsa-mir-382, hsa-mir-569, hsa-mir-542, hsa-mir-186, hsa-mir-425, hsa-mir-516a-2, hsa-mir-151b, hsa-mir-625, hsa-mir-431, hsa-mir-1471, hsa-mir-600, hsa-mir-181c, hsa-mir-320c-1, hsa-mir-155, hsa-mir-100, hsa-mir-101-1, hsa-mir-342, hsa-mir-147b, hsa-mir-138-2, hsa-mir-208b, hsa-mir-211, hsa-mir-142, hsa-mir-365b, hsa-mir-320d-1, hsa-mir-2861,
hsa-mir-95, hsa-mir-122, hsa-mir-320c-2, hsa-mir-328, hsa-mir-532, hsa-mir-514a-3, hsa-mir-593, hsa-mir-21, hsa-mir-30d, hsa-mir-513b, hsa-mir-30a, hsa-mir-103a-1, hsa-mir-1469, hsa-mir-195, hsa-mir-659, hsa-mir-323a, hsa-mir-596, hsa-mir-376a-2, hsa-mir-146b, hsa-mir-216a, hsa-mir-133a-2, hsa-mir-539, hsa-mir-326, hsa-mir-1181, hsa-mir-642a,
hsa-mir-9-2, hsa-mir-1302-7, hsa-mir-1296, hsa-mir-378b, hsa-mir-320e, hsa-mir-125b-1, hsa-mir-519a-1, hsa-let-7a-1, hsa-mir-378f, hsa-mir-330, hsa-mir-765, hsa-mir-130a, hsa-mir-129-2, hsa-mir-611, hsa-mir-516a-1, hsa-mir-1297, hsa-mir-190a, hsa-mir-105-1, hsa-mir-561, hsa-mir-3613, hsa-mir-935, hsa-mir-16-1, hsa-mir-92a-2, hsa-mir-205, hsa-mir-718,
hsa-mir-378e, hsa-let-7g, hsa-let-7b, hsa-mir-892a, hsa-mir-449b, hsa-mir-152, hsa-mir-1256, hsa-mir-323b, hsa-mir-19b-2, hsa-mir-492, hsa-let-7f-2, hsa-mir-339, hsa-mir-452, hsa-mir-520f, hsa-mir-662, hsa-mir-1245a, hsa-mir-145, hsa-mir-591, hsa-mir-3148, hsa-mir-421, hsa-mir-595, hsa-mir-513c, hsa-mir-1229, hsa-mir-10a, hsa-mir-711,
hsa-mir-514a-1, hsa-mir-1260a, hsa-mir-567, hsa-mir-1202, hsa-mir-3179-1, hsa-mir-652, hsa-mir-592, hsa-mir-128-2, hsa-mir-548d-1, hsa-mir-30c-1, hsa-mir-922, hsa-mir-9-3, hsa-mir-515-1, hsa-mir-1302-3, hsa-mir-885, hsa-mir-1247, hsa-mir-624, hsa-mir-519a-2, hsa-mir-301b, hsa-mir-124-2, hsa-mir-320d-2, hsa-mir-1231, hsa-mir-208a, hsa-mir-3151, hsa-mir-506,
hsa-mir-99a, hsa-mir-500a, hsa-mir-376c, hsa-mir-124-1, hsa-mir-483, hsa-mir-648, hsa-mir-223, hsa-mir-663a, hsa-mir-346, hsa-mir-96, hsa-mir-493, hsa-mir-515-2, hsa-mir-941-1, hsa-mir-33b, hsa-mir-199a-2, hsa-mir-1293, hsa-mir-3186, hsa-mir-499a, hsa-mir-873, hsa-mir-379, hsa-mir-526a-1, hsa-mir-514a-2, hsa-mir-507, hsa-mir-451a, hsa-mir-25,
hsa-mir-614, hsa-let-7f-1, hsa-mir-584, hsa-mir-144, hsa-mir-630, hsa-mir-647, hsa-mir-181b-1, hsa-mir-361, hsa-mir-373, hsa-mir-1302-4, hsa-mir-147a, hsa-mir-663b, hsa-mir-193a, hsa-let-7e, hsa-mir-19a, hsa-mir-4257, hsa-mir-181a-2, hsa-mir-550b-1, hsa-mir-378h, hsa-mir-608, hsa-mir-497, hsa-mir-582, hsa-mir-3130-1, hsa-mir-384, hsa-mir-376a-1,
hsa-mir-941-3, hsa-mir-222, hsa-mir-583, hsa-mir-181b-2, hsa-mir-27a, hsa-mir-1302-8, hsa-mir-1258, hsa-mir-550b-2, hsa-mir-217, hsa-mir-7-3, hsa-mir-363, hsa-mir-503, hsa-mir-512-2, hsa-mir-448, hsa-mir-337, hsa-mir-410, hsa-mir-516b-2, hsa-mir-7-2, hsa-mir-345, hsa-mir-628, hsa-mir-635, hsa-mir-101-2, hsa-mir-1301, hsa-mir-521-1, hsa-mir-224,
hsa-mir-30e, hsa-mir-214, hsa-mir-548b, hsa-mir-24-1, hsa-mir-518a-2, hsa-mir-517c, hsa-mir-433, hsa-mir-1302-5, hsa-mir-487b, hsa-mir-216b, hsa-mir-501, hsa-mir-127, hsa-mir-10b, hsa-mir-329-2, hsa-mir-490, hsa-mir-599, hsa-mir-297, hsa-mir-371a, hsa-mir-138-1, hsa-mir-193b, hsa-mir-409, hsa-mir-374a, hsa-let-7a-3, hsa-mir-671, hsa-mir-518a-1,
hsa-mir-218-1, hsa-mir-23b, hsa-mir-17, hsa-mir-466, hsa-mir-495, hsa-mir-215, hsa-mir-29b-2, hsa-mir-545, hsa-mir-548a-3, hsa-mir-299, hsa-mir-513a-1, hsa-mir-196b, hsa-mir-378c, hsa-mir-510, hsa-mir-200b, hsa-mir-938, hsa-mir-302d, hsa-mir-487a, hsa-mir-378a, hsa-mir-1285-1, hsa-mir-518f, hsa-mir-187, hsa-mir-1233-1, hsa-mir-424, hsa-mir-15b,
hsa-mir-126, hsa-mir-154, hsa-mir-525, hsa-mir-378d-1, hsa-mir-429, hsa-mir-660, hsa-mir-140, hsa-mir-296, hsa-mir-139, hsa-mir-103a-2, hsa-mir-517a, hsa-mir-616, hsa-mir-19b-1, hsa-mir-27b, hsa-mir-617, hsa-mir-362, hsa-mir-548c, hsa-mir-106a, hsa-mir-15a, hsa-mir-198, hsa-mir-3149, hsa-mir-484, hsa-mir-619, hsa-mir-320b-1, hsa-mir-636,
hsa-mir-572, hsa-mir-26a-1, hsa-mir-99b, hsa-mir-143, hsa-mir-1322, hsa-mir-622, hsa-mir-92a-1, hsa-mir-423, hsa-mir-376b, hsa-mir-199b, hsa-mir-520g, hsa-mir-3940, hsa-mir-590, hsa-mir-601, hsa-mir-450a-1, hsa-mir-642b, hsa-mir-3179-3, hsa-mir-1299, hsa-mir-632, hsa-mir-181a-1, hsa-mir-1909, hsa-mir-218-2, hsa-mir-520e, hsa-mir-18b, hsa-mir-367,
hsa-mir-518e, hsa-mir-133a-1, hsa-mir-522, hsa-mir-455, hsa-mir-1290, hsa-mir-548d-2, hsa-mir-654, hsa-mir-486-1, hsa-mir-502, hsa-mir-1287, hsa-mir-641, hsa-mir-602, hsa-mir-1183, hsa-mir-621, hsa-mir-29a, hsa-mir-520b, hsa-mir-708, hsa-mir-521-2, hsa-mir-197, hsa-mir-26b, hsa-mir-148b, hsa-mir-1227, hsa-mir-519c, hsa-mir-183, hsa-mir-523,
hsa-mir-200c, hsa-mir-509-1, hsa-mir-378g, hsa-mir-451b, hsa-mir-381, hsa-mir-610, hsa-mir-508, hsa-mir-1245b, hsa-mir-504, hsa-mir-26a-2, hsa-mir-1233-2, hsa-mir-374b, hsa-mir-335, hsa-mir-1207, hsa-mir-194-1, hsa-mir-575, hsa-mir-4306, hsa-mir-769, hsa-mir-149, hsa-mir-1305, hsa-mir-18a, hsa-mir-92b, hsa-mir-196a-1, hsa-mir-9-1, hsa-mir-192,
hsa-mir-527, hsa-mir-640, hsa-mir-1180, hsa-mir-489, hsa-mir-564, hsa-mir-760, hsa-mir-106b, hsa-mir-378i, hsa-mir-449a, hsa-mir-320a, hsa-mir-33a, hsa-mir-520d, hsa-mir-1-1, hsa-mir-627, hsa-mir-766, hsa-mir-130b, hsa-mir-7-1, hsa-mir-3196, hsa-mir-557, hsa-mir-2355, hsa-let-7i, hsa-mir-23a, hsa-mir-132, hsa-mir-1234, hsa-mir-196a-2,
hsa-mir-658, hsa-mir-650, hsa-mir-302e, hsa-mir-151a, hsa-mir-298, hsa-mir-552, hsa-mir-1249, hsa-mir-153-2, hsa-mir-1302-1, hsa-mir-512-1, hsa-mir-20b, hsa-mir-135a-1, hsa-mir-338, hsa-mir-1273c, hsa-mir-526a-2, hsa-mir-1303, hsa-mir-3171, hsa-mir-520c, hsa-mir-1-2, hsa-mir-675, hsa-mir-372, hsa-mir-98, hsa-mir-661, hsa-mir-3179-2, hsa-mir-204,
hsa-mir-933, hsa-mir-378d-2, hsa-mir-655, hsa-mir-221, hsa-mir-603, hsa-mir-302f, hsa-mir-550a-1, hsa-mir-548a-1, hsa-mir-494, hsa-mir-34b, hsa-mir-605, hsa-mir-125a, hsa-mir-300, hsa-mir-20a, hsa-mir-1179, hsa-mir-22, hsa-mir-1286, hsa-mir-646, hsa-mir-629, hsa-mir-1224, hsa-mir-571, hsa-mir-633, hsa-mir-1323, hsa-mir-1275, hsa-mir-550a-3,
hsa-mir-1266, hsa-mir-544a, hsa-mir-511, hsa-mir-181d, hsa-mir-340, hsa-mir-365a, hsa-mir-301a, hsa-mir-129-1, hsa-mir-302b, hsa-mir-767, hsa-mir-206, hsa-mir-146a, hsa-mir-524, hsa-mir-1827, hsa-mir-3130-2, hsa-mir-16-2, hsa-mir-190b, hsa-mir-570, hsa-mir-668, hsa-mir-498, hsa-mir-513a-2, hsa-mir-1302-2, hsa-mir-200a, hsa-mir-657, hsa-mir-212,
hsa-mir-325
